abnormal interleukin-17 secretion
Mus musculus, Mouse Genome Informatics, Mammalian Phenotype annotations of single-gene genotypes

anomaly in the production or release of a proinflammatory cytokine produced primarily by T-cells or their precursors

Identifier: MP:0008680
Synonyms: abnormal IL-17 secretion; abnormal IL17 secretion
Parent terms: is a abnormal interleukin secretion
Child terms with annotated genes: increased interleukin-17 secretion (35); decreased interleukin-17 secretion (28)

Genes whose perturbation gives this phenotype (3):
- Fcer1g (Fc receptor, IgE, high affinity I, gamma polypeptide): Fcer1g<tm1Tks>/Fcer1g<tm1Tks> PMID:23602766
- Clec4e (C-type lectin domain family 4, member e): Clec4e<tm1Tks>/Clec4e<tm1Tks> PMID:23602766
- Clec4d (C-type lectin domain family 4, member d): Clec4d<tm1.1Shoy>/Clec4d<tm1.1Shoy> PMID:23602766

Further genes annotated to more specific terms (58):
- Prkcq (protein kinase C, theta)
- Il17c (interleukin 17C)
- Batf (basic leucine zipper transcription factor, ATF-like)
- 1700016L21Rik (RIKEN cDNA 1700016L21 gene)
- Plcd1 (phospholipase C, delta 1)
- Vsir (V-set immunoregulatory receptor)
- Mir125a (microRNA 125a)
- Tcra-J (T cell receptor alpha, joining region)
- Gpr15 (G protein-coupled receptor 15)
- Bhlhe41 (basic helix-loop-helix family, member e41)
- Rnf128 (ring finger protein 128)
- Tnfaip8l2 (tumor necrosis factor, alpha-induced protein 8-like 2)
- Gt(ROSA)26Sor (gene trap ROSA 26, Philippe Soriano)
- Dusp22 (dual specificity phosphatase 22)
- Rftn1 (raftlin lipid raft linker 1)
- Zap70 (zeta-chain (TCR) associated protein kinase)
- Vtcn1 (V-set domain containing T cell activation inhibitor 1)
- Tnfsf13 (tumor necrosis factor (ligand) superfamily, member 13)
- Pip4k2c (phosphatidylinositol-5-phosphate 4-kinase, type II, gamma)
- Ctla4 (cytotoxic T-lymphocyte-associated protein 4)
- Flg (filaggrin)
- Il12b (interleukin 12b)
- Col10a1 (collagen, type X, alpha 1)
- Nckap1l (NCK associated protein 1 like)
- Mirc33
- Il17rc (interleukin 17 receptor C)
- Tsc22d3 (TSC22 domain family, member 3)
- Il17a (interleukin 17A)
- Tnfaip8 (tumor necrosis factor, alpha-induced protein 8)
- Ltbr (lymphotoxin B receptor)
- Havcr1 (hepatitis A virus cellular receptor 1)
- Ifng (interferon gamma)
- Crtam (cytotoxic and regulatory T cell molecule)
- Tbx21 (T-box 21)
- Nfil3 (nuclear factor, interleukin 3, regulated)
- Slc33a1 (solute carrier family 33 (acetyl-CoA transporter), member 1)
- Il21r (interleukin 21 receptor)
- Il17f (interleukin 17F)
- Tarm1 (T cell-interacting, activating receptor on myeloid cells 1)
- Map4k3 (mitogen-activated protein kinase kinase kinase kinase 3)
- Clec4n (C-type lectin domain family 4, member n)
- Il17rb (interleukin 17 receptor B)
- Il6 (interleukin 6)
- Cd274 (CD274 antigen)
- Itgax (integrin alpha X)
- Nlrp10 (NLR family, pyrin domain containing 10)
- Il17ra (interleukin 17 receptor A)
- Nfatc1 (nuclear factor of activated T cells, cytoplasmic, calcineurin dependent 1)
- Mefv (Mediterranean fever)
- Il10rb (interleukin 10 receptor, beta)
- Thbs1 (thrombospondin 1)
- Timd4 (T cell immunoglobulin and mucin domain containing 4)
- Il1rn (interleukin 1 receptor antagonist)
- Nlrp3 (NLR family, pyrin domain containing 3)
- Il22 (interleukin 22)
- Il23a (interleukin 23, alpha subunit p19)
- Slfn8 (schlafen 8)
- Il1rl2 (interleukin 1 receptor-like 2)
